Organism: Saccharomyces cerevisiae S288C
Source: Gene Ontology annotations
Aspect: biological process
Evidence codes: IGI genetic interaction; IMP mutant phenotype

Genes annotated directly (3):
- CIM1 (mitochondrial HMG-box protein CIM1): involved in, IGI with ABF2 PMID:37850632; IMP PMID:37850632
- ILV5 (ketol-acid reductoisomerase): involved in, IGI with OXA1 PMID:18826960; IGI with TIM17 PMID:18826960; IMP PMID:7621838
- TIM17 (protein transporter TIM17): involved in, IGI with ILV5 PMID:18826960; IGI with ABF2 PMID:18826960

GO term: negative regulation of mitochondrial DNA metabolic process
Any process that stops, prevents or reduces the frequency, rate or extent of mitochondrial DNA metabolic process.
Identifier: GO:1901859
Synonyms: down regulation of mitochondrial DNA metabolic process; down regulation of mitochondrial DNA metabolism; down regulation of mtDNA metabolic process; down regulation of mtDNA metabolism; down-regulation of mitochondrial DNA metabolic process; down-regulation of mitochondrial DNA metabolism
Parent terms: is a negative regulation of DNA metabolic process; is a regulation of mitochondrial DNA metabolic process
Regulates: negatively regulates mitochondrial DNA metabolic process
